Malabsorption
Homo sapiens, Enrichr library DisGeNET

Set type: genes associated with a disease
Resource: https://www.disgenet.org

Genes (107):
- ABCB4 (ATP binding cassette subfamily B member 4)
- ADAMTS3 (ADAM metallopeptidase with thrombospondin type 1 motif 3)
- AIRE (autoimmune regulator)
- AK2 (adenylate kinase 2)
- AKR1D1 (aldo-keto reductase family 1 member D1)
- APC (APC regulator of Wnt signaling pathway)
- ARX (aristaless related homeobox)
- ATP7A (ATPase copper transporting alpha)
- B2M (beta-2-microglobulin)
- CAV1 (caveolin 1)
- CBLIF (cobalamin binding intrinsic factor)
- CCBE1 (collagen and calcium binding EGF domains 1)
- CCN2 (cellular communication network factor 2)
- CCR6 (C-C motif chemokine receptor 6)
- CDCA7 (cell division cycle associated 7)
- CFTR (CF transmembrane conductance regulator)
- CIITA (class II major histocompatibility complex transactivator)
- CLCA4 (chloride channel accessory 4)
- CTC1 (CST telomere replication complex component 1)
- CTNNB1 (catenin beta 1)
- CYBA (cytochrome b-245 alpha chain)
- CYBB (cytochrome b-245 beta chain)
- DCTN4 (dynactin subunit 4)
- DKC1 (dyskerin pseudouridine synthase 1)
- DMP1 (dentin matrix acidic phosphoprotein 1)
- DNAJC21 (DnaJ heat shock protein family (Hsp40) member C21)
- DNMT3B (DNA methyltransferase 3 beta)
- EFL1 (elongation factor like GTPase 1)
- ENPP1 (ectonucleotide pyrophosphatase/phosphodiesterase 1)
- EPCAM (epithelial cell adhesion molecule)
- ERCC2 (ERCC excision repair 2, TFIIH core complex helicase subunit)
- FAN1 (FANCD2 and FANCI associated nuclease 1)
- FAT4 (FAT atypical cadherin 4)
- GLA (galactosidase alpha)
- HBB (hemoglobin subunit beta)
- HELLS (helicase, lymphoid specific)
- HLA-DRB1 (major histocompatibility complex, class II, DR beta 1)
- HSD3B7 (hydroxy-delta-5-steroid dehydrogenase, 3 beta- and steroid delta-isomerase 7)
- IRF5 (interferon regulatory factor 5)
- KDM6A (lysine demethylase 6A)
- KMT2D (lysine methyltransferase 2D)
- KRAS (KRas proto-oncogene, GTPase)
- MLH1 (mutL homolog 1)
- MLH3 (mutL homolog 3)
- MPI (mannose phosphate isomerase)
- MSH2 (mutS homolog 2)
- MSH6 (mutS homolog 6)
- MT-TE (mitochondrially encoded tRNA glutamic acid)
- MT-TK (mitochondrially encoded tRNA lysine)
- MT-TL1 (mitochondrially encoded tRNA leucine 1 (UUA/G))
- MTTP (microsomal triglyceride transfer protein)
- NCF1 (neutrophil cytosolic factor 1)
- NCF2 (neutrophil cytosolic factor 2)
- NCF4 (neutrophil cytosolic factor 4)
- NEUROG3 (neurogenin 3)
- NHP2 (NHP2 ribonucleoprotein)
- NOP10 (NOP10 ribonucleoprotein)
- PARN (poly(A)-specific ribonuclease)
- PCSK1 (proprotein convertase subtilisin/kexin type 1)
- PEX1 (peroxisomal biogenesis factor 1)
- PEX10 (peroxisomal biogenesis factor 10)
- PEX11B (peroxisomal biogenesis factor 11 beta)
- PEX12 (peroxisomal biogenesis factor 12)
- PEX13 (peroxisomal biogenesis factor 13)
- PEX14 (peroxisomal biogenesis factor 14)
- PEX16 (peroxisomal biogenesis factor 16)
- PEX19 (peroxisomal biogenesis factor 19)
- PEX2 (peroxisomal biogenesis factor 2)
- PEX26 (peroxisomal biogenesis factor 26)
- PEX3 (peroxisomal biogenesis factor 3)
- PEX5 (peroxisomal biogenesis factor 5)
- PEX6 (peroxisomal biogenesis factor 6)
- PIK3CA (phosphatidylinositol-4,5-bisphosphate 3-kinase catalytic subunit alpha)
- PMPCA (peptidase, mitochondrial processing subunit alpha)
- PMS1 (PMS1 homolog 1, mismatch repair system component)
- PMS2 (PMS1 homolog 2, mismatch repair system component)
- POLG (DNA polymerase gamma, catalytic subunit)
- RECQL4 (RecQ like helicase 4)
- RFX5 (regulatory factor X5)
- RFX6 (regulatory factor X6)
- RFXANK (regulatory factor X associated ankyrin containing protein)
- RFXAP (regulatory factor X associated protein)
- RMRP (RNA component of mitochondrial RNA processing endoribonuclease)
- RTEL1 (regulator of telomere elongation helicase 1)
- SAA1 (serum amyloid A1)
- SBDS (SBDS ribosome maturation factor)
- SI (sucrase-isomaltase)
- SLC2A2 (solute carrier family 2 member 2)
- SLC39A4 (solute carrier family 39 member 4)
- SLC46A1 (solute carrier family 46 member 1)
- SLC6A19 (solute carrier family 6 member 19)
- SPINK5 (serine peptidase inhibitor Kazal type 5)
- SRCAP (Snf2 related CREBBP activator protein)
- SRP54 (signal recognition particle 54)
- STX1A (syntaxin 1A)
- TERC (telomerase RNA component)
- TERT (telomerase reverse transcriptase)
- TGFB1 (transforming growth factor beta 1)
- TGFBR2 (transforming growth factor beta receptor 2)
- TINF2 (TERF1 interacting nuclear factor 2)
- TNXB (tenascin XB)
- TRMT5 (tRNA methyltransferase 5)
- TYMP (thymidine phosphorylase)
- UBR1 (ubiquitin protein ligase E3 component n-recognin 1)
- USB1 (U6 snRNA biogenesis phosphodiesterase 1)
- WRAP53 (WD repeat containing antisense to TP53)
- ZBTB24 (zinc finger and BTB domain containing 24)
